PMC8052185-mmc3.xlsx-DOWN Genes-Gene Id
Homo sapiens, Enrichr library Rummagene signatures

Study: PMC8052185
Set type: gene sets mined from supplementary tables of open-access papers
Resource: https://rummagene.com/

Labelled down (25):
TNFRSF25, AMER1, BRICD5, GNB3, AGER, TFAP4, IFIT1, IFIT1B, HTR1B, IFIT3, WEE1, MAB21L1, TET1, EVI2A, IFIT2, CD180, MEX3A, PUDP, ACY1, RGS4, HMGA2, ACVR2B, EGLN2, BMP4, SKP2
